Gene list: periventricular stratum of r6Ve
Species: Mus musculus
Database: Enrichr library Allen Brain Atlas
Set type: genes expressed above or below the brain average in a brain structure
Resource: http://www.brain-map.org/

Up-regulated or higher (301):
Lsp1, KIAA0391, Iqgap1, C9ORF64, C4ORF51, Acad9, Gal3st2, Nsdhl, Zfp704, Tmtc3, Adgrv1, Bcar1, Ogdhl, Gnai3, Isca2, Cul4b, Wdr35, Naglu, Rfxank, Cldn2, Kbtbd3, Itpkb, Gab1, Aqp1, Bend3,
Taar9, Zbtb49, Chm, Fan1, Catsper2, Tmem192, Mast4, Ppy, Usp8, Klf1, Klb, Pcdhb16, Wdr70, Cln8, Sostdc1, Phb1, Ca5a, Esrrb, Pdzd7, Asb14, Ebpl, Ucp3, Mkks, Mospd3, H2az2,
Tgfb2, C16ORF58, Prox2, KIAA1324L, Atg2a, Mlf1, Mrpl10, Aldh2, Azgp1, Kcnd1, Pkd2l1, Zfp142, Aqp5, Scarf2, Anks1, Pigx, Sat2, Wdr73, Gimap1-gimap5, Mcm8, Ghr, Trip11, Slc22a15, C16ORF62, LOC100505478,
Tbc1d9, Uck1, Bpifb1, Nrl, Pcdh9, Pcolce2, Pm20d1, SAA2-SAA4, Tada2b, Ugt3a1, Abhd10, Tyw3, Gemin5, Lemd3, Tbata, Cys1, Bola1, Rida, Enpp4, Ptprc, Ifng, Kl, Hyal2, Trim24, Ddx47,
2510039O18Rik, Tubb1, Ric3, Jak3, Mrps25, Slc22a5, Itgb2, Hmox1, Pcnx3, Rps17, Ly6g6c, Tmc7, Slc15a4, Atg3, Cept1, Dgkq, Cog7, Tcirg1, Uqcr10, Nhs, Plekhg3, Tmem61, Aldh5a1, Raver1, Cdc5l,
Col11a2, Gadd45gip1, Zkscan5, Nrbp1, Slco1c1, Pdcl3, Mix23, Trat1, Kdm5d, Osgin2, Xirp1, Poldip3, Rel, Srp68, Pyroxd2, Vrtn, Tns1, Tpcn2, ERVFRD-1, Nkrf, Cyp7a1, Spmap2, Angpt4, Trim66, Plekhg2,
Exosc1, Mitf, Ing1, Nfatc2ip, Dsc2, Kat5, Bicd1, Kcnj13, Upf3b, Eogt, Tspan32, Abca4, Gan, Aass, Phox2a, Angptl6, Acot4, Abcc8, Ca14, Recql4, Nus1, Galntl5, Inhba, Arhgap29, Ipo8,
Phkg2, Gas2l1, Jkamp, Ak3, Abca13, Stx17, Aldh7a1, Slc24a5, Armcx5, Foxr1, Ankrd28, Ca13, Hectd3, Apoo, Mfsd12, Gga3, Rgs5, Ddx11, Fam174a, Ddx59, TAZ, Mier3, Ubqln2, C1ORF146, Hoxa9,
Eci2, Aldh1a3, Slc39a9, Eif2a, Elovl7, Mettl15, Csgalnact2, Fzd4, Helq, Zfp579, Slc30a5, Taf5, Slc22a23, C6ORF118, Rnd2, Limd1, Nek9, Gkap1, Foxa3, Trim7, Il6ra, Lrrcc1, Ccdc61, Msgn1, Lin52,
Inmt, Lipt2, Gem, R3hdml, Ly6d, Gpx2, Tjp3, F5, Acp6, Ccdc90b, Dip2c, Rpusd4, Scaper, Dmac2, Slc35b3, Ttc34, Pcdhb1, Prkdc, Dcaf11, Tc2n, Fanca, Top3b, C3ORF33, Olfml1, Pax7,
Kcna7, Zfp341, Plekhh2, ADSS, Ttn, Tmem39a, Esrrg, Psapl1, Plekhn1, Zc4h2, Pdgfrb, Tinag, Tbx15, Sdr16c5, Lrrc47, Adamtsl4, Zfp112, Mavs, Pgpep1l, Nodal, Dnmt3b, Acy3, Dmbx1, Bivm, Mmut,
Gata1, Or10q1, Rrm1, Slc28a3, Ubfd1, Nox1, Ankrd34b, Stard9, Agr2, Oat, Slc39a13, Hdhd3, Ptcd2, Hmx1, Rabgap1, Lrrc52, Cyp2s1, C12ORF56, St8sia4, Olig3, Lama1, Cldn1, Gpbp1l1, Mpp4, Aard,
Csrp2

Down-regulated or lower (300):
Ube2h, Lyrm2, Proc, Rcc1, Snu13, Dok3, Ptk2, Ebp, Aadac, Sell, Cd200r1, Sdhc, Grhl1, Ddx39b, Nedd4l, Spata1, Tesk2, Lrrc42, Ssx2ip, Dapk2, Cldn8, Rnf180, Figla, Trhde, Amacr,
Eif4ebp2, Rtp4, Rc3h1, Tpsg1, Ada, Apip, Xrcc4, Vti1b, Scn5a, Fgg, Brd3, Gpr26, Nfu1, Yipf4, Dgkg, Zmynd11, Nxnl1, Dhfr, Gin1, Dnase1, Aco1, SERPINA1, Lsm11, Zfpl1, Pdc,
Dhrs11, Sh3yl1, Gtf2e2, Lyplal1, Armc5, Tbc1d13, Rars2, Ncaph, Nars2, Kcne5, Cog8, Tmbim6, Sfxn2, Emp3, Igsf9, Epsti1, Sh3bp2, Sgce, Chac2, Lhx2, Kras, B3galnt1, Ambn, Ect2, Anapc16,
Pla2g15, Dnase1l3, Sptlc3, Lap3, Med29, Cdca3, Sds, Tspan10, Lrrc40, Rgmb, Cdca7, Xpo1, Fermt1, Pum1, Crls1, Itprid1, Myl6b, Or10s1, Slc3a1, Nck2, Vps37c, Rfesd, Rhebl1, Tubg2, Mettl8,
Prss46, P3h3, Dab1, Esm1, Mtmr9, Fbp2, Peli1, Sirpb1a, Nnmt, Xrcc2, Stmn4, ZNF7, Eef1g, Txndc12, Gfpt2, Mbl2, Myoz1, Rnasek, Pdia5, Arg1, Orc5, Cd5, Ucma, Hars2, Aup1,
Gck, Rnf144b, OR2T8, Agxt, Tspyl1, Bsnd, Mical2, Nup50, Dcbld1, Nox4, Pip, C1ORF56, Ung, Tmem144, Bhlha15, Rp1l1, Npepps, Deaf1, F2rl1, Adat1, Kdm3a, Slc16a11, Polr2h, Fam32a, Vma22,
Reep3, Aldh3a2, Serpina10, Nup88, FUT10, Get4, Rassf1, Gatd1, Ppef2, Dcaf12, Smc5, Mpo, Spink1, C5ORF30, Srpx2, Fam110a, Rbmx2, Fbxw4, Zswim1, Rbm11, Efna5, Kmt5c, Klhdc4, KIAA1598, Erlec1,
Gimap6, Lmbr1, Cpt1b, Dcxr, Alas1, Rpl11, B3gnt3, Fam20b, Uhrf1, Gjb5, Gda, Ccnl2, Rpap2, Herc1, Med6, C11ORF54, Cav3, Rnase10, Ndufb11, Cd300e, Pirb, Serpinb11, Ppp1r42, Ucn3, Sqor,
Trdn, Smc4, Alg3, Polr1g, Fgd6, Dgkk, Thap1, Slc25a38, Plec, Trpm1, Nop16, Naa35, Habp2, Mprip, Morc1, Gch1, Fam133b, Ereg, Klf15, Cybrd1, Zscan20, Tmcc3, Comt, Trappc9, Padi6,
Nkd1, Hbs1l, Lrrc18, Flcn, C10ORF54, SI, Rnf2, Yipf5, Ttc8, ZNF644, Mov10, Tbc1d10a, Cinp, Alkbh7, Gabra4, Plb1, Rnpc3, Slc66a1, Gpr39, Pcdh1, Tlcd4, Tecpr1, Kcnh5, Pank3, Mgat1,
St8sia6, B3gat2, Phf23, Araf, Hsd17b4, Enpp3, Rad51ap1, Snx11, Metap2, Tex28, Zfp608, Kcnk16, Lect2, Igfbp1, Prdm9, Gnmt, Dync1li1, Banp, C16ORF91, CHST6, Cnga2, Enox1, Zfp422, Eif4ebp1, Mfap2,
Agpat1, Angel1, Hoxc12, Snrnp70, Inpp1, Sdhaf4, Wdr5, C1ORF54, Tmem213, Npy, Rfc4, Appbp2, Plscr1, Nudc, E2f1, CYP3A5, Zbtb33, Hyal1, Spp2, LOC100132146, Eif3m, Smtnl1, Cbx2, Zdhhc4, Ddah1
